Organism: Homo sapiens
Source: Enrichr library BioPlex 2017
Set type: proteins that physically interact with the named protein or belong to its complex
Resource: http://bioplex.hms.harvard.edu/

Genes (13):
VAPB, VAPA, NECAB1, PACSIN2, BTRC, PSMC3, CAV3, PLK1, PACSIN3, PACSIN1, PARP16, ZFP41, VTN

Gene list: RAI14
